GABA-B_receptor_II_signaling
Homo sapiens, PANTHER Pathway, Enrichment Map gene sets

Identifier: P05731

Genes (35):
ADCY1 ADCY2 ADCY4 ADCY5 ADCY6 ADCY7 ADCY8 ADCY9 CACNA1A CACNA1B CACNA1G GABBR1 GABBR2 GNAI1 GNAI3 GNAO1 GNB1 GNB2 GNB3 GNB4 GNG11 GNG3 GNG4 GNG5 GNG7
GNG8 GNGT2 KCNJ3 PRKACA PRKACB PRKACG PRKAR1A PRKAR1B PRKAR2A PRKAR2B
